Organism: Mus musculus
Source: CellMarker 2.0
Tissue: Hippocampus
Condition: normal

Marker genes (4):
- Dcx (doublecortin): experiment (PMID 31209021)
- Eomes (eomesodermin): experiment (PMID 31209021)
- Neurod1 (neurogenic differentiation 1): experiment (PMID 31209021)
- Sox11 (SRY (sex determining region Y)-box 11): experiment (PMID 31209021)

Cell type: Neuroblast, Hippocampus
Cell Ontology: CL:0000031
Papers: α2-Chimaerin is essential for neural stem cell homeostasis in mouse adult neurogenesis. Proceedings of the National Academy of Sciences of the United States of America 2019 (PMID 31209021)
